GO term: tRNA pseudouridine(38/39) synthase activity
Species: Saccharomyces cerevisiae S288C
Database: Gene Ontology annotations
Description: Catalysis of the reaction: uridine(38/39) in tRNA = pseudouridine(38/39) in tRNA. Modifies uridine(38) and/or uridine(39) in tRNA.
Identifier: GO:0160154
Parent terms: is a tRNA pseudouridine synthase activity
Aspect: molecular function
Evidence codes: IDA direct assay; IEA electronic annotation; IMP mutant phenotype

Genes annotated directly (1):
- DEG1 (pseudouridine synthase DEG1): enables, IDA (part of tRNA pseudouridine synthesis; occurs in cytoplasm) PMID:9430663; IDA (part of tRNA pseudouridine synthesis; occurs in mitochondrion) PMID:9430663; IMP (part of tRNA pseudouridine synthesis; occurs in cytoplasm) PMID:9430663; IMP (part of tRNA pseudouridine synthesis; occurs in mitochondrion) PMID:9430663; 1 more
